# Organic Acid:Sodium Symporter Activity (GO:0005343)

Organism: Homo sapiens
Source: Enrichr library GO Molecular Function 2026
Set type: genes annotated to a Gene Ontology molecular function
Resource: http://www.geneontology.org/

Genes (25):
- SLC6A6 (solute carrier family 6 member 6)
- SLC38A1 (solute carrier family 38 member 1)
- SLC13A5 (solute carrier family 13 member 5)
- SLC6A14 (solute carrier family 6 member 14)
- SLC6A5 (solute carrier family 6 member 5)
- SLC1A2 (solute carrier family 1 member 2)
- SLC6A15 (solute carrier family 6 member 15)
- SLC23A1 (solute carrier family 23 member 1)
- SLC6A8 (solute carrier family 6 member 8)
- SLC1A1 (solute carrier family 1 member 1)
- SLC5A12 (solute carrier family 5 member 12)
- SLC6A9 (solute carrier family 6 member 9)
- SLC1A7 (solute carrier family 1 member 7)
- SLC6A7 (solute carrier family 6 member 7)
- SLC5A5 (solute carrier family 5 member 5)
- SLC23A2 (solute carrier family 23 member 2)
- SLC1A6 (solute carrier family 1 member 6)
- SLC13A3 (solute carrier family 13 member 3)
- SLC38A4 (solute carrier family 38 member 4)
- SLC6A13 (solute carrier family 6 member 13)
- SLC6A20 (solute carrier family 6 member 20)
- SLC38A2 (solute carrier family 38 member 2)
- SLC1A3 (solute carrier family 1 member 3)
- SLC5A8 (solute carrier family 5 member 8)
- SLC13A2 (solute carrier family 13 member 2)
